GO term: Knl1/Spc105 complex
Species: Canis lupus familiaris
Database: Gene Ontology annotations
Description: A kinetochore subcomplex that binds to centromeric chromatin and forms part of the outer kinetochore. It is involved in kinetochore-microtubule binding, recruiting microtubule binding outer kinetochore subunits. It is essential for kinetochore binding by components of the spindle assembly checkpoint. In humans, budding and fission yeast, it consists of KNL1/ZWINT, Spc105p/Kre28p and Spc7/Sos1, members of the Panther PTHR28260 and PTHR37329 families, respectively.
Identifier: GO:0180019
Synonyms: KNL-1 complex; KNL1 complex; Spc105 complex; Spc105p/Kre28p complex
Parent terms: is a protein-containing complex; part of outer kinetochore
Aspect: cellular component
Evidence codes: IEA electronic annotation

Genes annotated directly (1):
- KNL1 (kinetochore scaffold 1): part of, IEA
